KLF15 (KLF transcription factor 15)
Homo sapiens, ChIP-Atlas target genes

Method: ChIP-seq peaks within 1 kb of the transcription start site, averaged over public experiments; at most 1,000 genes are listed

Genes ranked by mean peak score (603):
GTF2IRD2B, NPAS4, VEZT, FGD6, ARFGAP2, LIN52, ALDH6A1, MTHFD1, POLD4, TMEM120A, HEY2, PPARA, BCKDHB, RGPD2, RGPD1, ERRFI1, ZNF275, ING5, NABP1, PLIN5, FGF22, TENT5C, MAN2B2, SLC45A4, MTRNR2L10,
SIRT2, NFKBIB, H2BC21, H2AC21, H2AC20, XKR7, CNBP, GID8, DIDO1, SLC25A42, LZTS3, GPR146, GTF2IRD2, LSM14B, MIIP, MTRNR2L9, FPGS, TMEM170B, ZNF367, SRPRA, MTRNR2L2, SLC25A33, SUV39H1, PMM1, CTH,
CD82, RBMXL1, KYAT3, FMC1-LUC7L2, FMC1, ADHFE1, DDT, MTRNR2L8, MTRNR2L6, PEBP1, ACOT7, GCDH, MCCC2, TMEM192, MAVS, SCRT1, DBT, TMEM184C, ABAT, SNAP25, CASTOR1, ELAVL1, SLC38A12, NAT9, CPLX2,
MTMR4, TXNDC16, GPR137C, MSRB1, L1CAM, CEBPB, FBH1, ANKRD16, ZNF771, TALDO1, SFXN2, ARL3, GPCPD1, CYBC1, LGMN, DHTKD1, BNIP3, CACTIN, EIF3M, RUVBL2, GYS1, PHRF1, MAN2A1, DCXR, MCCC1,
GTPBP6, GATD3B, GATD3, CSKMT, C11orf98, IQSEC3, MOSPD3, RBBP6, RSPH1, PYCR3, NDRG1, TEF, SPHK2, RPS6KA2, MMUT, CENPQ, LRP2BP, GRPEL1, ANKRD37, ZNF446, IRS2, ARL6IP1, CDKN1C, HERC2, HHIPL1,
CCDC85C, RAB40C, STRBP, GET4, RMC1, SHBG, FXR2, DDTL, NRL, DCAF11, CBX8, RHEB, OAZ1, JUND, RAVER1, ASL, MON1B, SHMT1, ALDH2, HTR5A, APOLD1, LRCH4, FBXO24, CAMTA1, YPEL1,
CNTRL, C5, IMP3, HYOU1, TNFSF9, LOC102724560, CBS, ITPR2, MBOAT2, POLR3F, DZANK1, KANSL1L, ASPSCR1, PLAG1, CHCHD7, RPS19, ATAD2, ACOT6, ATF4, HK2, CD40, PIK3R1, MLYCD, YJU2B, ADD1,
SND1, HOMEZ, CELSR3, RTRAF, NRN1L, KLF6, LRRC45, EPHA10, CENPX, PIAS4, PANK1, MKNK2, PC, TET3, KDM4B, ASAP2, ARL15, ZNF18, TMX2, MED19, NAGLU, MFSD12, ZBTB48, MYLIP, TBC1D10A,
POLR3H, TMEM86A, IER5, CCDC146, PTCD3, POLR1A, MRPS26, PDP2, BICD2, ZBTB4, PRDX1, POLR2A, TUBB4B, EEF1A1, CSRNP2, CLPTM1, MRPL41, WNK3, TRPT1, SARAF, NUDT22, TMEM97, MAFB, CKB, AASS,
ID1, GNG7, SLIT2, SLC67A1, GLRA1, TAMALIN, TAF4, SZT2, MED8, LDHD, TOB1, PEX16, FAM185A, YIF1A, RAB37, LBR, FOXRED2, DHRS3, VASN, SQSTM1, RAB3A, AGFG2, WDR74, DDA1, ATP8B2,
SLBP, PYCR2, DPP9, ACTR3B, UBE2S, TIPARP, SPATA2L, HAPSTR1, PHF20, NTAQ1, YWHAQ, SBF1, MAPK8IP2, MAFK, ITSN1, DYNLL2, CRYZL1, ZC3H7A, MOB3A, IZUMO4, PYCR1, NUP160, VAMP1, SOCS5, PPM1D,
ODC1, SERPINI1, PDCD10, FAM221A, CC2D1B, WDR25, WARS1, SPSB3, SOX12, HPS5, GTF2H1, PXMP2, POLE, NOP16, HIGD2A, TRIM24, HSPH1, HDHD5, GPN3, FBXO11, FAM216A, CNPY2, ZBTB22, CWF19L1, PCYT2,
MAPK8IP1, GRK6, C8orf82, ID4, MLLT1, LRATD2, HERPUD1, ADI1, RHOB, HIC2, DNAAF8, ANKS3, RPLP0, FEM1C, BAIAP2, ALDH7A1, PNRC1, IGF2R, EXOSC5, ADISSP, BCKDHA, ZNFX1, SRSF6, RND1, CNDP2,
ZIC2, ATOSB, ELK1, RPL13, ATP6V1G1, TIMM50, ORC2, MTMR14, EMD, SLC25A10, PNPLA2, OPLAH, MAP3K9, CDK5RAP3, AHCY, ZFAND5, RASSF7, PSMC4, LMNTD2, JUP, CALM2, RLIM, ATP5F1E, TOB2, ATG9A,
ANKZF1, RIMOC1, WASF2, PCIF1, NFATC3, MPC1, WSB1, SNRPD2, QPCTL, LDLR, NR4A1, CNN2, TSNARE1, IDH2, TMED1, SCX, RNF141, RAB28, MIER2, TPI1, SRSF7, SLC44A2, POLR3D, CRY2, B4GALT7,
ZNF627, TSC1, GFI1B, DNAJB1, SH3BGRL3, PWWP3A, PIGA, ENO1, MAP3K3, LETM1, CBX4, RRN3, RRAGC, ALDOA, NUDT4, CD81, AGRN, ZNF408, SLC1A5, ARHGAP1, ZMYND19, TCF3, MAP2K4, GFUS, ZNF654,
TMEM52, SLC39A6, RPS6KA5, L2HGDH, KLF13, GRAMD1A, DMAC2L, DGLUCY, CGGBP1, TRMT6, SHOC2, MCM8, FAM20C, DHRS12, BBIP1, ZFYVE28, PAIP2B, CYP20A1, CFAP99, SRSF2, PRDM15, MFSD11, WBP2, RNF31, PSME2,
NUMA1, LRTOMT, TOP1MT, TMEM53, SIRT4, RSRP1, LDHB, CREBRF, ARMH1, SLC35E2A, COTL1, UBTD2, RMND1, MLH1, EPM2AIP1, EEF2, CEP20, DCPH1, APLP2, ZNF280C, MLEC, FADS3, TIGD5, EEF1D, DOLPP1,
BZW2, ANKMY2, ZNF7, TRIM28, NHERF1, E2F6, YIF1B, TTC38, EIF4A2, ZNF384, SNRNP25, POLR3K, ABHD3, USPL1, SLC39A13, KLF16, HMGB1, H1-3, FDXR, SACK1D, DUSP1, TPRN, IBA57, AFG3L2, PRKCZ,
PPM1B, PPDPF, GLO1, TIMM44, SP4, CFAP410, ACTN1, GADD45B, DPY19L4, BMAL1, ZNF497, ZCCHC14, SLC25A1, RPN2, MROH8, SOD1, WTAP, STRIP2, STAG1, SOD2, SFXN3, PDZD7, MCL1, ISOC2, DUSP23,
PROCA1, PKM, H2AX, MXD3, ABHD6, SRSF3, MORC2, BDH1, PCNA, MAT2A, LOC114841035, LOC100287896, LIPT2, IDI1, HSD17B12, FOS, FKBP2, ECE1, CDS2, SRM, SERTAD3, SLC12A9, PIM3, ERBIN, ACVR2A,
SOAT1, ZBTB3, UACA, LDHA, GLUL, CITED2, CIRBP, RPS2, JOSD1, STPG2, CHD1, TRIM35, RGS16, PTK2B, KLF10, FTH1, BCL7B, TST, MPST, REEP6, PCSK4, P4HA1, ANXA7, TP53INP2, KLF2,
TRA2B, LFNG, SUCO, SNRNP70, TZMP1, SETD5, KIF2C, HSPE1-MOB4, HSPE1, HSPD1, DNAJC19, TEX22, MAP2K2, INO80D, SCYL3, NBPF1, LRP6, HNRNPA3, ENDOG, YWHAZ, DELE1, ACTB, ZNF57, RMI1, HNRNPK,
QTGAL, GZF1, UVSSA, NRBP1, NCOA6, NUFIP2, GATAD2A, RPL31, RFX1, ING2, GPR108, GNE, NCOA1, HSPA8, FAM53A, TTC7A, MCFD2, MADD, PRKRA, PJVK, SPAG9, RNF187, CBFB, CUL3, HNRNPA0,
TEAD1, PPARG, CYP7A1
